Organism: Homo sapiens
Source: ChEA3 tissue library, liver
Content: genes co-expressed with the factor in samples of this tissue

Co-expressed genes (300):
RP11-307A17.2, METTL2B, OR7D2, MORN3, C2orf81, ZNF101, WDR31, RPS6KA5, ZNF8, MRPS17P1, MLANA, IZUMO1, ZNF556, XRCC2, ZNF850, NOS2P3, GVQW1, AFG2A, DDX50P1, FAM227A, RP5-1000K24.2, ZNF283, POU5F1B, SPC25, RNFT2,
DRAXIN, ZNF829, SLC35G6, SLC24A4, METTL8, ZNF724, TMEM236, AC073065.3, GMEB1, AC069063.2, SLC52A1, LRRC57, RP11-483G21.3, ZNF382, C6orf163, RP11-586D19.1, ZNF554, FAM161A, MSH5, HAP1, RAD51D, IZUMO2, GABPB2, LA16C-431H6.6, CHAF1B,
ZNF713, CYB5R5, DMC1, MRE11, PROSER3, ORC4, TRMT10B, SLC7A14, ZC3H12D, DPY19L1P1, MMS22L, PABIR3, CENPL, KIR3DX1, CYP4F8, COA1, ATP6V0A2, RP11-188C12.2, WDR73, CEP97, DCAF16, ZBTB3, HRH4, STPG1, NOS1,
CRLF3, AL049794.1, AC010287.1, RP11-767N6.2, RP5-1198O20.5, RP11-648O15.1, GINS3, LRRC74B, DTX2P1, CFAP97D1, ZSCAN9, TSPAN19, NPFFR1, ZNF85, GOLGA6L22, PSPN, RP11-315D16.2, ADGRD2, AUNIP, PCSK7, GK5, CTB-134H23.3, CIMIP5, CACNG8, AVL9,
MCF2L2, ZNF708, C1orf167, RP11-570L14.1, FNBP1P1, TYW5, CENPP, TSPAN10, ZNF620, RP11-44D5.1, RPS20P22, RBL1, KCNA7, PPP5D1P, RBM28, SMAD2, AC111200.2, PPM1D, AC007040.11, HELB, YWHAQP5, CEP76, CGAS, BCAS4, HTN1,
MTBP, AC016712.1, CDKAL1, ZNF793, SLC35E3, TMEM67, CHST12, ZNF431, RAD1, HINFP, SLC60A2, ZNF99, B3GNT4, TERB1, ZNF519, ASTN2, AL023806.1, AC013474.4, ELOCP33, ZNF506, PDZD7, ZNF716, NOL9, CCDC144BP, CCDC122,
ZNF234, AP4S1, TCF23, ZBTB25, DRC9, LCTL, TSLIG3C, PLA2G2C, SANBR, TOGARAM2, ZNF714, PACRGL, KPNA5, SPINK9, P2RX5-TAX1BP3, ZNF639, MIPOL1, PSMD10P1, SNRNP40, QTRT2, CCDC66, CHST6, TAF8, MTRFR, AC009967.3,
NANOG, ATAD5, ZNF257, EYS, ZBTB8A, METTL2A, GUSBP5, CSPG4P12, AC005176.2, ZNF37BP, SLC35D4, ANKMY1, TBC1D8B, ODF2L, NUTM2G, ATP9B, INTS2, AP006285.1, AP006285.2, RP11-157K17.5, POU5F2, C4orf36, TSEN2, ZNF492, CTD-2179L22.1,
OPRD1, SLC19A4P, ACBD7, LDHAL6CP, SPDYA, CTD-2521M24.4, MAK, FAM241A, PCNX4, DISP2, EXOSC3, MTND4P30, ZNF207, ZNF555, WDR76, NCBP1, GTF2H3, ZNF200, RP11-169L17.3, EID2B, RP11-383G10.3, ZNF726, WDPCP, PRORSD1P, RP11-124D2.7,
VPS13B, PROX2, ZBTB8B, ZNF619, SPATA31G1, HAUS3, RPAP2, AGO3, AC074019.2, CCDC144CP, RP11-549B18.3, TMEM182, NUP42, MRPL42, SLC9A4, ESCO2, SEC22C, KNOP1P2, ISY1, CPSF2, SMG1P5, GINS1, WDR17, FSIP2, POLR2J3,
VPS33A, ZNF233, RP11-153M7.3, CEP128, TCEANC2, ZNF440, OR4A14P, SAG, AC010240.2, ZNF551, CNGB1, RP11-229P13.2, DDX12P, AKAP14, RP11-402K9.1, ANKRD36, ZNF562, RP11-365F18.3, ZNF766, ZNF843, ZNF7, ICA1L, NOPCHAP1, ANAPC5, DNTTIP2,
ZNF90P1, LINC02210, AC004813.1, TMEM116, ZNF552, NDE1, SMG1P4, CACNB4, BRIP1, OPHN1, CRACR2A, ZIM3, TLL2, DFFB, CEP135, ZNF891, GSG1, STAG3L3, ZNF273, GLB1L3, SFT2D2, RP11-390M11.1, RP11-531F16.3, MYT1L, REXO1L1P

Transcription factor: ZNF169 (zinc finger protein 169)
